Organism: Caenorhabditis elegans
Source: Alliance of Genome Resources disease annotations
Evidence codes: IEA electronic annotation

Associated genes (1):
- spas-1 (Spastin homolog): implicated via orthology, IEA based on SPAST (Hsa), Spast (Mmu), spas (Dme)

Disease: hereditary spastic paraplegia 4
A hereditary spastic paraplegia that is characterized by slowly progressive muscle weakness and spasticity and has material basis in mutation in the SPAST gene on chromosome 2p22.
Identifier: DOID:0110792
Synonyms: autosomal dominant spastic paraplegia 4; autosomal dominant spastic paraplegia type 4; familial spastic paraplegia autosomal dominant 2; FSP2; spastic paraplegia 4; spastic paraplegia type 4
Parent terms: is a autosomal dominant disease; is a hereditary spastic paraplegia
